Organism: Drosophila melanogaster
Source: Gene Ontology annotations
Aspect: biological process
Evidence codes: IMP mutant phenotype

Genes annotated directly (6):
- CG18609 (uncharacterized protein): involved in, IMP PMID:37647401
- CG6432 (uncharacterized protein): involved in, IMP PMID:38483976
- Cpr (Cytochrome P450 reductase): involved in, IMP PMID:22927409
- Cyp4g1 (Cytochrome P450 4g1): involved in, IMP PMID:22927409
- Desat1 (Desaturase 1): involved in, IMP PMID:12206365; IMP PMID:15489528; IMP PMID:15705556; IMP PMID:20516499
- FASN2 (Fatty acid synthase 2): involved in, IMP PMID:24526311

GO term: cuticle hydrocarbon biosynthetic process
The chemical reactions and pathways resulting in the formation of hydrocarbons that make up the cuticle, the outer layer of some animals and plants, which acts to prevent water loss.
Identifier: GO:0006723
Synonyms: cuticle hydrocarbon anabolism; cuticle hydrocarbon biosynthesis; cuticle hydrocarbon formation; cuticle hydrocarbon synthesis
Parent terms: is a hydrocarbon biosynthetic process; part of cuticle development
